Organism: Homo sapiens
Source: Harmonizome dataset Pathway Commons Protein-Protein Interactions
Set type: interacting protein
Association: protein-protein associations from low-throughput or high-throughput protein-protein interaction data
Measurement: association by data aggregation

Genes (8):
APEX1, ELF1, HNRNPAB, HOXC9, MEIS1, NR2E3, RHOXF2, UBC

Set: HOXC13
homeobox C13. This gene belongs to the homeobox family of genes. The homeobox genes encode a highly conserved family of transcription factors that play an important role in morphogenesis in all multicellular organisms. Mammals possess four similar homeobox gene clusters, HOXA, HOXB, HOXC and HOXD, which are located on different chromosomes and consist of 9 to 11 genes arranged in tandem. This gene is one of several homeobox HOXC genes located in a cluster on chromosome 12. The product of this gene may play a role in the development of hair, nail, and filiform papilla. [provided by RefSeq, Jul 2008] (NCBI Entrez Gene Database, 3229)
Link: http://www.ncbi.nlm.nih.gov/gene/3229
